Organism: Homo sapiens
Source: miEAA, miRPathDB GO Biological process mature

microRNAs (2):
hsa-miR-410-3p, hsa-miR-92a-3p

microRNA set: negative regulation of protein complex assembly
